Set: SEL1L
Species: Homo sapiens
Database: Enrichr library BioPlex 2017
Set type: proteins that physically interact with the named protein or belong to its complex
Resource: http://bioplex.hms.harvard.edu/

Genes (10):
- AMIGO3 (adhesion molecule with Ig like domain 3)
- CHST12 (carbohydrate sulfotransferase 12)
- CPA5 (carboxypeptidase A5)
- FOXRED2 (FAD dependent oxidoreductase domain containing 2)
- PSG8 (pregnancy specific beta-1-glycoprotein 8)
- RXYLT1 (ribitol xylosyltransferase 1)
- SLAMF1 (signaling lymphocytic activation molecule family member 1)
- SMPD1 (sphingomyelin phosphodiesterase 1)
- TPSB2 (tryptase beta 2)
- ZPBP2 (zona pellucida binding protein 2)
